Gene set: PMC7415755-204 2020 2808 MOESM2 ESM.xlsx-significant genes-PFNA 24 Up
Species: Homo sapiens
Database: Enrichr library Rummagene signatures
Study: PMC7415755
Set type: gene sets mined from supplementary tables of open-access papers
Resource: https://rummagene.com/

Labelled up (444):
AARS1 ABCA12 ABCC4 ABCE1 ABITRAM ABL2 ADGRG1 AFAP1 AIMP2 ALKBH8 ALPK2 ANGPTL4 ANK2 ANKRD27 APOL6 ARG2 ARHGEF2 ARIH2 ARL8A ARRDC4 ASNS ATF3 ATF4 ATP2B1 ATP2B4
AXIN1 BAIAP2L1 BCL2 BIRC3 BLOC1S2 BLTP3A BOD1 BOD1L2 BRF2 BYSL CAPN5 CARS1 CBLB CBX4 CCDC178 CCDC59 CCDC85C CCL20 CCN1 CCND2 CCPG1 CD14 CDC42EP1 CEBPG CEP290
CERS6 CFAP263 CFAP68 CFAP97 CHAC1 CHCHD10 CHST11 CLGN CLIP1 CLIP4 CMKLR2 CMSS1 COX19 CPEB4 CPT1A CREB3L3 CREBRF CSRNP2 CSTA CTH CXCL16 CYP2A13 CYP2A6 CYP2A7 CYP2B6
DBN1 DCBLD1 DCLK1 DDIT3 DDIT4 DDX21 DDX50 DESI1 DKC1 DLG3 DNAJA3 DNAJC2 DOCK11 DPH2 DTD1 DUS3L DUS4L DUSP10 DUSP12 DUSP5 E2F5 EEF2KMT EIF2S2 EIF4EBP1 EIF4EBP3
EIF5 EIF6 ELF3 EPB41L1 EPHA2 EPRS1 EREG ERICH2 ERICH5 ERN1 EXOSC5 EXOSC8 FAM204A FAM241A FAM86B1 FAM86B2 FAM89A FARSB FGF21 FHL2 FLNB FMNL2 FOXC1 FTH1 FYRD1
GADD45A GADD45G GART GCC1 GCLM GDF15 GLIS3 GNL3 GPCPD1 GPRC5B GPT2 GRHL1 GTF2IRD1 GTPBP2 GUF1 H1-0 HEATR1 HEMK2 HKDC1 HMOX1 HOXB9 HSPA13 HSPBAP1 IARS1 ICAM1
IFRD1 IFRD2 IGFBP1 IGFBP3 IL15RA IL18R1 IL20RB IL33R INHBE INPP5B IPO4 IQCB1 IRAK2 IRF1 IRF7 IRS2 ITGA2 ITGA5 ITPKA ITPR1 JAG1 JMJD4 JMY JPH1 JUNB
KANSL3 KCNQ3 KCTD13 KCTD15 KDM7A KLC2 KLF10 KLF11 KLF4 KLHL5 LAMA4 LAMP3 LENG9 LHFPL2 LIAS LONP1 LRATD2 LRCH2 LRRC31 LRRC37A LRRC37A2 LRRC37A3 LRRC37B LRRC8D LTBP1
LYRM1 MAK16 MAPRE3 MBNL2 MED10 METAP1D METRNL METTL1 MICALL1 MIX23 MKNK2 MKX MOCOS MRTO4 MSC MTHFD1L MUTYH MXD1 MYBBP1A NAT9 NAV2 NCK2 NCOA7 NDUFAF4 NFIL3
NGRN NIBAN1 NIFK NLE1 NMI NOB1 NOL6 NOP16 NOP2 NOP56 NOPCHAP1 NR1D1 NR2C2AP NRCAM NSMAF NTN4 NUPR1 ODC1 P2RX7 PAK1IP1 PARP12 PCBD2 PCDH1 PCDHAC2 PCK2
PDE1C PDGFA PDK4 PER2 PFDN2 PHGDH PIERCE2 PKD1 PKN1 PLD6 PLIN2 PLIN4 PLK3 PMAIP1 PMS2 PNO1 POLR3C POR PPARGC1A PPDPF PPIL6 PPM1L PPRC1 PRDM16 PSAT1
PSMB10 PSME2 PSPH PTPN9 PTX3 PUM3 PUS1 PUS7 PXDC1 PXK PYGB PYROXD1 QRSL1 QSOX2 QTMAN RAB11FIP2 RAB3IL1 RARRES1 RASD1 RASD2 RBCK1 RCAN2 RCC2 RELB RETSAT
REXO4 RHBDD1 RHBDF2 RIOK1 RIOX2 RIPK2 RND3 RNF187 RPF2 RPL22L1 RPL36 RPP40 RRAGC RRN3 RRN3P2 RRP12 RRS1 RSL24D1 RUFY3 S100A14 SCG5 SCMH1 SDSL SEMA3D SERPINE1
SERPINE2 SESN2 SFXN4 SGPL1 SGTB SH2B3 SH3BGRL2 SH3BP2 SH3BP5 SHMT2 SIAH2 SIK1 SLC15A4 SLC16A1 SLC16A9 SLC17A1 SLC17A3 SLC1A4 SLC1A5 SLC22A15 SLC25A33 SLC27A2 SLC35F6 SLC37A2 SLC38A1
SLC3A2 SLC43A1 SLC50A1 SLC6A9 SLC7A1 SLC7A11 SLC7A2 SLC7A5 SLC9A1 SLCO2A1 SLFN5 SMOX SNAI2 SNTB1 SOBP SOX9 SPIRE1 SPTBN2 SPX SRXN1 STAC STC2 STK32A SUPV3L1 SURF2
TARS1 TATDN1 TBL1X TBL1Y TCEA1 TIMM44 TIMM9 TLR3 TMEM154 TMEM156 TMEM171 TMEM184A TMEM267 TMEM268 TNFAIP2 TNFAIP3 TNFRSF12A TNFRSF1B TNFRSF21 TNFRSF9 TOMM40L TOR3A TOX3 TPD52L1 TRIB3
TRIM25 TRIM31 TRIM38 TRMT1 TRMT10B TSEN15 TSLIG3C TTC39B TTLL11 TUBE1 TXLNG TXNIP TYRO3 TYW5 UBIAD1 UNC5B UPP1 URB2 USP36 UTP15 UTP20 UTP25 UTP4 VEGFA WARS1
WDR3 WDR43 WDR46 WDR74 XAF1 XPO5 XPOT YARS1 YDJC YRDC ZBTB2 ZC3H8 ZEB2 ZFAND2A ZNF146 ZNF22 ZNF593 ZPR1 ZSWIM7
